Organism: Homo sapiens
Source: ChEA3 tissue library, prostate
Content: genes co-expressed with the factor in samples of this tissue

Co-expressed genes (300):
SCAF8 CDK13 NSD1 BLTP1 PCM1 KMT2C BICRAL ZNF618 WDFY3 TSC1 CHD6 TRRAP UBXN7 MPDZ TCF20 ZNF462 ERCC6L2 SIMC1 ZNF451 ZNF507 SON LATS1 EVC TNRC6B KDM3B
ZNF236 ARHGAP35 RBM12B EHMT1 INVS CDK12 RBM33 MGA ATXN7L1 SETX ZNF609 KAT6A ZNF407 RALGAPA1 WDR27 UBN2 MTCL2 USP34 DOP1A CUX1 DIDO1 ARID2 SPDYE16 ZZEF1 UTRN
MECP2 ZNF510 NCOA6 CNTRL TP53BP1 TULP4 CRYBG3 RREB1 TNRC6A ALMS1 ZNF782 EP300 LRP6 UBR2 MAML1 AFF4 HIPK2 RABGAP1 BRWD1 REV3L PCLO ARID1B PTPRS SENP6 MAGI1
CPLANE1 ZKSCAN1 GAPVD1 DNAJC13 CHD8 ADAM22 TRPS1 ZNF483 ZNF417 PRRC2B BIRC6 AFDN ESCO1 SMARCA2 SMARCC2 SPG11 SPTAN1 RALGAPB SETBP1 GREB1L ATM NSD3 SYNE1 FYCO1 STAG3
ZHX3 FOXK1 FANCC ENTPD4 BPTF LRRC37A4P MRTFB EXOC4 DENND11 FAM120B CDC42BPA LUC7L2 KIAA1671 NF1 ZBED6 PPP1R9A USF3 DENND4C MAML3 SMG6 KIAA1958 SECISBP2 HERC1 GTF2I LONRF2
HNRNPH1 DMTF1 ASH1L HERC2 TNKS PTAR1 MTR NIPBL EP400 YLPM1 PCNX1 CDK5RAP2 ATRX ITPR1 BRAF PHC3 ZNF91 CHD9 SYNRG HELZ STAG3L1 BAZ2A ADGRV1 AFF1 GRK3
SHPRH KIF13A MED13L MCM3AP TFDP2 NFX1 PTCH1 SLF2 TBC1D5 ZNF445 MDN1 RP11-274B21.1 ZKSCAN8 TET2 SETD2 MICAL3 MYO9A RP11-124L9.2 SMC5 ASXL2 TTC3 FAT4 MAP3K4 ATXN2 MBD5
DDX17 LIG3 LRBA WNK1 MON2 SEMA4D DYRK1A ERBIN ZNF418 NFAT5 DOCK5 POLR2J3 NFIB DCAF16 DOCK1 ANKS1A RBAK ZNF780B LRCH3 CC2D2A SNX13 NCOR1 AKAP9 JMY HIP1
ADNP HTT ZNF621 EIF2AK2 AKAP11 AASS SMAD2 COL4A4 SUGP2 NR2C2 ZNF767P RBFOX2 KMT2A EPG5 RP11-188C12.2 ZNF721 KANSL1 PRR14L ZBTB38 SIK2 GARNL3 DIP2A PAXIP1 FER ABI2
LPP SCAI C2CD3 ARFGEF3 DENND1A AP000347.2 SASH1 AFG2A HOOK3 STARD9 ADD1 SIPA1L3 AC010970.2 MKLN1 RELCH NUFIP2 ATG2B KIDINS220 ERC1 NUTM2G RALGPS1 TET3 FRYL ARHGEF10 PHACTR2
SEC16A SETD5 ECPAS ATXN7 ARHGEF34P ZNF577 LNPEP RBM28 SLC25A27 GOLGB1 NCOA2 APC ZNF808 ABL1 ENOSF1 RLIM RGPD8 CBFA2T2 TFPI PHF21B PCNT ATXN1 TRANK1 ZNF704 RICTOR
FAM193A SYNE2 ZNF814 RP11-848G14.5 ARHGAP10 ATF7IP BOD1L1 TNRC18 GK5 ZNF141 PRP4K KMT2E RAPGEF6 PTPN3 KMT2D AHI1 ZBTB37 ZSCAN30 TSHZ2 ZNF331 ZBTB20 ANKRD17 SPDYE15 SPIDR ZNF841

Transcription factor: ZNF318 (zinc finger protein 318)
